PMC10350077-media-6.xlsx-PPM1D Tr Untreated Up KEGG-Gene Symbol
Homo sapiens, Enrichr library Rummagene signatures

Study: PMC10350077
Set type: gene sets mined from supplementary tables of open-access papers
Resource: https://rummagene.com/

Labelled up (435):
TRPM2, CCDC43, PCF11, KRI1, TBC1D8, FIP1L1, TAB2, NUCKS1, KIAA1143, CLN3, CRK, SH3BP2, RIPOR1, SRRM2, FNBP1L, TPD52L2, CSF1R, CD44, HNRNPD, LIN28B, FYB1, XRN2, UTP18, SRSF5, MCOLN1,
MARCKS, ARMC10, CANX, MAP2K4, CARD9, THRAP3, DENND4C, H1-10, BAG6, RBMX, ITSN1, DTX3L, PCNP, MTDH, RAPGEF1, ANKS1A, BRAF, FMNL1, BABAM1, MFAP1, MICAL1, PGRMC1, AKAP8, NAA25, PRCC,
MICALL1, PARP9, HDGF, FOXN3, RPLP0, SRP72, GPR34, PRKAB1, REPS1, CCM2, PI4K2A, LIMD2, PNKP, SF3B2, MB21D2, BOD1L1, HNRNPA1L2, VAMP4, RPLP0P6, BASP1, GAB2, SIRT2, BAIAP2, TGOLN2, NOC2L,
STIM2, SIPA1L1, ARHGEF2, IFIT3, SIGLEC11, ESYT1, MAP1S, EHD1, SH3BP5L, GRAMD2B, EPRS1, H3C14, ZC3H13, ZDHHC5, IL16, RNF213, RETREG3, EDC4, VIM, TLE3, SLC29A1, ETV6, FNBP1, PTPN7, HMGA2,
DYNC1LI2, ARID1A, H1-4, FRYL, PRKAR2A, SCAF1, PDLIM4, MAP3K2, IWS1, NELFE, NPM1, PALLD, LST1, CHD8, DPYSL2, TP53BP1, RBM6, SLC2A6, RBM39, ARHGAP30, STX11, LMO7, SRSF2, WIPF1, PHF6,
STX12, AHNAK, MRPS16, TBC1D1, NOP58, SERF2, BIN2, LASP1, HMGCS1, HNRNPH1, LPAR1, BCLAF1, MEFV, PDS5B, TMX1, VCPIP1, BAZ2A, SCAF11, APBB1IP, NUP88, SON, PNISR, CHCHD3, NRBP1, CTPS2,
MCM3, PREX1, CEP170, CIAPIN1, PRAG1, SIGLEC16, LARP1, RUNX3, CEP135, AKAP8L, PKN1, EVL, TMEM230, ARHGEF6, HNRNPK, VSIR, ARHGEF12, CCAR2, ARHGAP27, SLC12A6, AFDN, SAMHD1, PPP1R18, NAGK, SP100,
PATL1, MBP, EIF4G1, PRPF31, ZMYM3, NIBAN2, NACA, PTPRJ, GPR84, LCP2, TMEM184B, ZYX, SP110, TRIP12, SLC9A1, TCOF1, SAP30BP, MTMR10, PKM, CD2AP, ZNF609, CCDC12, SRSF11, ATP6V0A2, SAMSN1,
SF1, GPRIN3, PRPF6, SRSF3, HUWE1, SMCR8, PLCB2, PURB, RCSD1, SRRM1, WAPL, CTNND1, SH3BP1, SERINC1, PANK2, WASHC2A, SSRP1, RAB11FIP1, RMDN3, LSM14A, UFL1, PTDSS1, RGS14, CTPS1, MINDY1,
POGZ, CNKSR3, HMGA1, ARHGAP4, DOCK10, CHAMP1, DNTTIP2, GTF2I, H1-5, MYH9, SIPA1L3, PPP1R2P1, SRSF4, S100A9, HNRNPUL1, GRAMD1A, DNLZ, LTB4R, ACSS2, NDRG2, HNRNPC, TOR1AIP1, PXN, ZNRF2, RALY,
PFKFB3, CBX3, USP7, GPSM3, OSBP, NUCLEOLIN, RRBP1, TSC2, UBAP2L, CAMK1D, CAMK1, RFFL, IRF2BPL, SYNRG, MAVS, XPO4, HNRNPA1L3, KTN1, MAP3K7, PDAP1, PLEC, MYO18A, DKC1, HNRNPA1, SPP1,
CCDC88B, PALD1, STX7, KDM3B, ADAM19, NUFIP2, SEPTIN2, PALM2AKAP2, INTS10, MYO5A, PPIG, FASN, ENSA, MNDA, SSR3, HDAC2, RPS6KC1, FAM53B, SORBS3, COPB2, STRN4, PRKAR2B, TACC3, EPHA2, IL1A,
GAK, SF3A1, SCRIB, UBA2, JPT1, SRSF6, DDX23, RBM12B, SNX17, DENND3, NCAPG, STK4, LIG1, KDM1B, TRIM28, ARMCX3, PRPF38B, TRAFD1, EEF1D, PGM3, CMKLR1, SLC43A2, CCNY, PRPSAP1, EML4,
UCHL3, CDC42BPB, NAV1, PIGR, LBR, RASA3, POLD3, NIBAN1, NISCH, CLCN7, PIK3R6, SLA, DDX24, LYAR, SMARCA4, MTOR, PYHIN1, CEP43, AGPS, VPS4B, PSD4, ABCF1, XPC, ISG20, RBM34,
TRAF1, PRKAR1A, ASAP1, DHX29, MIA3, CMTR1, RAPH1, EIF4ENIF1, TTC7A, TOP2B, FMNL3, MARK2, CDS2, HNRNPCL4, HNRNPUL2, PAGR1, H3C13, SPECC1, SLC39A7, SNAP23, PNN, PRKCD, NHERF1, FXR2, INPP5D,
KIAA0930, ELMO1, DNAJC17, SIGLEC10, PPP1R2, C3AR1, TRERF1, GAB4, EPB41L3, GTF3C4, NSUN2, HNRNPCL2, EMSY, LUZP1, PACS1, RCOR1, PVR, BCCIP, ACIN1, LSP1, RGS10, RNPS1, ATP5F1B, YTHDC1, GIT1,
STK11IP, TBC1D9B, WASHC2C, RIC8A, PPP1R2B, ARHGAP35, LRRFIP1, ZFP36L1, SEC16A, NASP, GIT2, VASP, NIPBL, EP400, LEMD3, DDX54, KIAA1191, H3C15, RPRD1B, MACF1, ZFR, MRE11, TOP2A, MTMR3, FUNDC1,
ARHGAP12, HTT, DOCK2, PML, IPO5, SRSF7, HNRNPCL1, PDCD5, DOP1B, PARN
